# GO0048251 elastic fiber assembly

Organism: Mus musculus
Source: miEAA, miRWalk GO mature

microRNAs (3):
- mmu-miR-124-3p
- mmu-miR-149-5p
- mmu-miR-15a-5p
